Organism: Homo sapiens
Source: Enrichr library DSigDB
Set type: genes related to a drug: targets, kinase assay hits, perturbation signatures and literature links
Resource: http://tanlab.ucdenver.edu/DSigDB/DSigDBv1.0/

Genes (17):
- NR3C1 (nuclear receptor subfamily 3 group C member 1)
- CCND1 (cyclin D1)
- CRP (C-reactive protein)
- KCNE1 (potassium voltage-gated channel subfamily E regulatory subunit 1)
- ESR1 (estrogen receptor 1)
- GH1 (growth hormone 1)
- ADRB2 (adrenoceptor beta 2)
- KCNQ1 (potassium voltage-gated channel subfamily Q member 1)
- IDH1 (isocitrate dehydrogenase (NADP(+)) 1)
- AR (androgen receptor)
- FSHB (follicle stimulating hormone subunit beta)
- GSTP1 (glutathione S-transferase pi 1)
- MAPK1 (mitogen-activated protein kinase 1)
- LHB (luteinizing hormone subunit beta)
- IGFBP3 (insulin like growth factor binding protein 3)
- IGFALS (insulin like growth factor binding protein acid labile subunit)
- IGF1 (insulin like growth factor 1)

Set: estradiol valerate CTD 00000816
